# Dent disease

Organism: Saccharomyces cerevisiae S288C
Source: Alliance of Genome Resources disease annotations
Evidence codes: IEA electronic annotation; IMP mutant phenotype; ISS sequence or structural similarity

A renal tubular transport disease that is characterized by tubular proteinuria, hypercalciuria, calcium nephrolithiasis, nephrocalcinosis and chronic kidney failure.

Associated genes (1):
- GEF1 (Gef1p): implicated via orthology, IEA based on Clcn5 (Mmu) | implicated, IMP PMID:30038027; ISS based on CLCN5 (Hsa) PMID:30038027

Identifier: DOID:0050699
Synonyms: Dent's disease; X-linked hypercalciuric nephrocalcinosis
Parent terms: is a X-linked recessive disease; is a renal tubular transport disease; is a nephrolithiasis
Child terms with annotated genes: Dent disease 1 (1); low molecular weight proteinuria with hypercalciuric nephrocalcinosis (1)
